very long-chain fatty acid beta-oxidation
Homo sapiens, Gene Ontology annotations

A fatty acid beta-oxidation pathway acting on a very long-chain fatty acid. A very long-chain fatty acid has an aliphatic tail containing more than 22 carbons. The partway stars with the conversion of an acyl-CoA to a trans-2-enoyl-CoA, catalyzed by acyl-CoA oxidase; the electrons removed by oxidation pass directly to oxygen and produce hydrogen peroxide, which is cleaved by peroxisomal catalases. Fatty acid beta-oxidation begins with the addition of coenzyme A to a fatty acid, and ends when only two or three carbons remain (as acetyl-CoA or propionyl-CoA respectively).

Identifier: GO:0140493
Parent terms: is a very long-chain fatty acid catabolic process
Aspect: biological process
Evidence codes: IMP mutant phenotype

Genes annotated directly (1):
- ACOX1 (acyl-CoA oxidase 1): involved in, IMP PMID:32169171
